GO term: sensory perception of itch
Species: Gallus gallus
Database: Gene Ontology annotations
Description: A sensory perception which causes the desire or reflex to scratch.
Identifier: GO:0160025
Synonyms: pruritus
Parent terms: is a sensory perception
Aspect: biological process
Evidence codes: IEA electronic annotation

Genes annotated directly (1):
- PENK (proenkephalin): involved in, IEA
